DNA polymerase III complex
Homo sapiens, Enrichr library Jensen COMPARTMENTS

Set type: proteins located in a subcellular compartment
Resource: http://compartments.jensenlab.org/

Genes (48):
- APBB1 (amyloid beta precursor protein binding family B member 1)
- BRD4 (bromodomain containing 4)
- C8A (complement C8 alpha chain)
- CFP (complement factor properdin)
- CLEC3B (C-type lectin domain family 3 member B)
- CLPX (caseinolytic mitochondrial matrix peptidase chaperone subunit X)
- DDR1 (discoidin domain receptor tyrosine kinase 1)
- DDX21 (DExD-box helicase 21)
- DOCK11 (dedicator of cytokinesis 11)
- DUT (deoxyuridine triphosphatase)
- EXO1 (exonuclease 1)
- FN1 (fibronectin 1)
- GALK1 (galactokinase 1)
- GALK2 (galactokinase 2)
- GLI3 (GLI family zinc finger 3)
- GRPEL1 (GrpE like 1, mitochondrial)
- HARS2 (histidyl-tRNA synthetase 2, mitochondrial)
- IL2RG (interleukin 2 receptor subunit gamma)
- MAGED1 (MAGE family member D1)
- MAPT (microtubule associated protein tau)
- MCM4 (minichromosome maintenance complex component 4)
- MLH1 (mutL homolog 1)
- MNT (MAX network transcriptional repressor)
- MYRF (myelin regulatory factor)
- NPL (N-acetylneuraminate pyruvate lyase)
- NPPA (natriuretic peptide A)
- PACRG (parkin coregulated)
- PMS2 (PMS1 homolog 2, mismatch repair system component)
- POLA1 (DNA polymerase alpha 1, catalytic subunit)
- POLE (DNA polymerase epsilon, catalytic subunit)
- POLH (DNA polymerase eta)
- POLI (DNA polymerase iota)
- RAD1 (RAD1 checkpoint DNA exonuclease)
- RAD51 (RAD51 recombinase)
- RDH11 (retinol dehydrogenase 11)
- REV1 (REV1 DNA directed polymerase)
- REV3L (REV3 like, DNA directed polymerase zeta catalytic subunit)
- RNF34 (ring finger protein 34)
- RPL34 (ribosomal protein L34)
- RRBP1 (ribosome binding protein 1)
- SERPINB8 (serpin family B member 8)
- SFTPB (surfactant protein B)
- SRCIN1 (SRC kinase signaling inhibitor 1)
- TMEM63C (transmembrane protein 63C)
- TOP1 (DNA topoisomerase I)
- TREX1 (three prime repair exonuclease 1)
- TRIM24 (tripartite motif containing 24)
- WDTC1 (WD and tetratricopeptide repeats 1)
